# Meckel syndrome 8

Organism: Rattus norvegicus
Source: Alliance of Genome Resources disease annotations
Evidence codes: IEA electronic annotation

A Meckel syndrome that has material basis in an autosomal recessive mutation of the TCTN2 gene on chromosome 12q24.31.

Associated genes (1):
- Tctn2 (tectonic family member 2): implicated via orthology, IEA based on TCTN2 (Hsa)

Identifier: DOID:0070122
Synonyms: Meckel-Gruber syndrome, type 8; Meckel syndrome type 8; MKS8
Parent terms: is a Meckel syndrome
